# abolished calcium-transporting ATPase activity

Organism: Schizosaccharomyces pombe
Source: PomBase single-locus phenotype annotations

A molecular function phenotype in which a calcium-transporting ATPase activity is absent.

Genes whose perturbation gives this phenotype (1):
- cta4 (P-type calcium transport ATPase Cta4): cta4delta (deletion, Enzyme assay data) PMID:22132152

Identifier: FYPO:0006706
Synonyms: calcium-transporting ATPase activity abolished
Parent terms: is a abnormal transmembrane transporter activity
